serine-type carboxypeptidase activity
Candida parapsilosis CDC317, Gene Ontology annotations

Catalysis of the hydrolysis of a single C-terminal amino acid residue from the C-terminus of a polypeptide chain by a catalytic mechanism that involves a catalytic triad consisting of a serine nucleophile that is activated by a proton relay involving an acidic residue (e.g. aspartate or glutamate) and a basic residue (usually histidine).

Identifier: GO:0004185
Synonyms: serine carboxypeptidase activity
Parent terms: is a carboxypeptidase activity; is a serine-type exopeptidase activity
Aspect: molecular function
Evidence codes: IEA electronic annotation

Genes annotated directly: enables, IEA (5):
- CPAR2_403410 (S10 family peptidase)
- CPAR2_403420 (S10 family peptidase)
- CPAR2_407980 (uncharacterized protein)
- CPAR2_407990 (uncharacterized protein)
- CPAR2_701590 (uncharacterized protein)
